# SELPLG

Organism: Homo sapiens
Source: Harmonizome dataset Pathway Commons Protein-Protein Interactions
Set type: interacting protein
Association: protein-protein associations from low-throughput or high-throughput protein-protein interaction data
Measurement: association by data aggregation

selectin P ligand. This gene encodes a glycoprotein that functions as a high affinity counter-receptor for the cell adhesion molecules P-, E- and L- selectin expressed on myeloid cells and stimulated T lymphocytes. As such, this protein plays a critical role in leukocyte trafficking during inflammation by tethering of leukocytes to activated platelets or endothelia expressing selectins. This protein requires two post-translational modifications, tyrosine sulfation and the addition of the sialyl Lewis x tetrasaccharide (sLex) to its O-linked glycans, for its high-affinity binding activity. Aberrant expression of this gene and polymorphisms in this gene are associated with defects in the innate and adaptive immune response. Alternate splicing results in multiple transcript variants.[provided by RefSeq, Apr 2011] (NCBI Entrez Gene Database, 6404)

Genes (14):
BACE1, CTSG, GALNT4, MSN, PIK3R1, SELE, SELL, SELP, SNX20, SYK, TNIP1, TPST1, TPST2, VCAN

Link: http://www.ncbi.nlm.nih.gov/gene/6404
